# BRD4 (bromodomain containing 4) (part 4 of 6)

Organism: Homo sapiens
Source: TFLink, small- and large-scale evidence

Targets, continued:
ZNF292, FAM169A, RARS2, C1orf21, ADAT3, IL12B, NUBPL, EEPD1, CD4, RBM14, OTUD5, MIR1915HG, HOPX, NOB1, IL6R, NUP153, SRP54, DTWD2, RAB2B, GALC, MED9, PDXK, SCNN1G, OGG1, JOSD1,
TRIM8, WFDC2, DGKE, CD86, UBE2L5, SLC8B1, DNAJC6, HBM, MFF, COX7B, PHACTR4, DUSP21, ZNF674, ZNF443, CLEC18B, ZNF461, LCAT, FLT4, ZNF619, ARID2, B3GAT3, SLFN12, CPA4, NUDT5, AP4E1,
CNNM3, UNKL, DNASE2B, KRT23, RABGAP1, TRAK1, BORCS6, IGKV4-1, SYCE2, INCENP, KRT75, MCF2, CABS1, YARS1, TTBK1, CYTH2, ST3GAL6, SAPCD2, EID1, MYL1, SMPD3, OR51T1, FOXJ2, FSBP, C11orf65,
FOLR3, SIM1, SPDYA, SCNN1B, PAIP2B, SYT13, NLRC4, GRM3, STARD5, TRPV5, IL17RE, WDR25, SMU1, SPATA6, HJV, RPL10, CDX2, SRRM3, MDH2, GPD2, GRM4, HLA-DQA1, METRN, TMPRSS7, TAX1BP1,
CHIT1, ACTC1, ZNF566, CPXM1, NHLRC2, RPL21, CRMP1, IPCEF1, SMIM9, ARGLU1, OTUD7B, SNRPA1, RXRA, CRKL, TPRN, TAF15, HABP2, AP3S1, FAM32A, PPP1R3A, IZUMO3, FUS, ZFTA, DUSP8, RASD2,
HASPIN, KLHL5, XPO5, RNASEH2A, BARD1, TSFM, RPS28, CCDC82, DPRX, COPS9, SLC15A2, URB1, ZP4, KRTAP23-1, OAZ1, CHAT, PRH1, LIPF, ZMAT1, ZNF563, XRCC1, RAB27A, CTDP1, HS3ST6, NFATC2,
FBXW5, CD55, SLAMF1, TRAV12-2, MSGN1, VWA3A, SLC16A3, ADAM22, CLEC12A, PIP5KL1, ARFGAP1, SYT14, L1CAM, CHRNA1, ZCWPW1, ARMCX2, NECTIN3, TLR4, FOXG1, SUPT5H, ADAT2, NSMCE3, SLA2, TMEM132E, WWC3,
FUNDC2, CYP21A2, RBM5, RPGRIP1, PRR12, FBXL3, MOSPD3, KTN1, IGLV3-25, ZNF90, MIS18BP1, MMP19, SLC16A8, RPGR, NOP56, SIRT7, DHX58, LDHB, ENC1, SLC30A7, DNAJC12, CD177, WDFY2, SSTR3, MYCBP,
EIF4E1B, YOD1, CDC42BPG, ESD, GRIA1, F5, LPIN1, TFR2, HYAL4, CALML4, ITPKA, PSMA4, ADGRF5, HCN2, PHF20, IGHV1-45, ZFP41, MCRIP2, SLC24A4, MAPK13, SSUH2, MYBPHL, GAS2L1, DTX3, SNX31,
MKRN1, ATG12, PRDM6, PRAC1, EZH1, VSIG10, TTPA, TINCR, PLD2, CENPB, TMEM117, ITIH5, SLC6A7, TOGARAM1, UBE2F-SCLY, RHBDF2, EDF1, H1-3, GPR68, SATB1, GBP1, MXD1, CCNY, ANKRD44, ADH7,
NONO, SNAP29, PDGFB, XRCC6, C1orf115, TRIM49D1, RNF115, TEKTL1, ACTR3, DIO2, CBY3, TRIM50, COMP, SP140L, FKSG62, SPATA8, SPCS3, CFAP45, SNRNP200, MAGEA11, SMG6, RSRC1, FOSL2, DFFA, CXCL2,
ZNF2, LAMA1, RANBP3L, RAB40A, PAX4, ZNF549, CLIP3, PSMC4, RAC2, IFITM10, TMEM187, ITPRID1, ST13, CFAP20, TMEM168, TMEM253, TOX2, C6orf120, TMX3, COX17, PLPP3, DEFB123, SNX8, KIF22, PSMB5,
DNAAF10, YTHDF1, MKI67, RMDN1, MCC, CMKLR2, CCDC106, CDH22, UEVLD, SLC6A3, OR2G2, PSMG1, ESRRB, CLNS1A, NELFA, CELF3, SHISA4, MTX2, MATN1, MCM6, PSPH, ZNF229, CPNE6, DOLPP1, MMEL1,
SERGEF, FGF23, CD9, HYLS1, RELN, SIGLEC8, RTL6, ZMYND12, ZNF627, POLR3K, KHDRBS2, NKAPL, BIRC3, ARHGEF15, FOXI2, PMVK, AP2M1, FADD, ITGA1, FSD2, RAD1, LGALS9C, HMGCL, UNC13B, PRRG3,
SNX16, CEACAM8, SLURP1, POLN, COX6B1, XKR8, H1-6, KLF15, SLC25A48, AP1S2, NSUN7, LMBRD1, LEMD2, FGF14, ARFGEF2, IRF8, KISS1R, RNLS, SYNJ1, PAH, USP32, ORAI3, ZNF746, HAND2, ASAH2B,
CALML6, NOC3L, APCDD1, ID3, TMEM223, COBLL1, INSM2, GPR149, SPMIP5, TMEM267, FBXO17, ZNF33A, S100A1, WLS, TNRC6C, DDX49, MAD2L1, NEK5, CRABP2, TRAPPC3L, CLPP, ATP5MG, AKAP9, PCDHGA3, ASPHD1,
CLMP, GALNS, SCRT2, AGGF1, TIPARP, RDH12, GMDS, PDLIM3, ARF6, ZNF140, TDRD5, LDB2, DNAAF5, MT-ND2, CAP1, KRTAP4-8, SRD5A3, PTGER3, RFXAP, PHYH, PDCD5, SSTR1, COQ5, B3GALT6, RCN3,
TENT4A, AQP5, AGA, MAFG, TRIM17, TNNT3, PSG6, LACRT, PSG4, RMND5A, HES7, ZSWIM9, ALPK2, C16orf89, HSD11B1L, ITGB4, CTC1, MED13L, CALD1, LRRC46, SCARB2, KCNK7, CFAP251, HMCES, XAB2,
ACOT2, SULT1A2, SRGAP2B, IGLV2-23, NCOA2, SLC32A1, SFXN3, B9D2, TRPC3, MFAP4, CD72, IL13RA1, AKR1B10, SLC38A10, SCN4B, CENPK, LCN10, PLCH1, CH25H, PAFAH2, ASIP, ZNF852, HTR2C, ERP29, TRIM28,
RAB34, MINDY3, SLC27A3, PDZK1IP1, RRM2B, SIAE, TRBV13, ARHGAP18, HNRNPUL2, TOPORS, ARG1, LEO1, RND1, RTP4, ZIM3, SUPT7L, PFN1, APMAP, HAPLN2, PIGU, IFT74, CD74, GFY, CEBPB, ZNF524,
ITGB5, GLMP, INPP5D, COX7A2L, TSNAXIP1, HHATL, HEPH, TFPI, RAP2C, RP9, PHB1, TRA2B, RASGRP2, BMAL1, DHRSX, PMP2, PRKAG1, BTD, GDF2, RFWD3, HLA-DMB, SNORC, ARSG, CLEC4A, CYBA,
RNF43, USP14, FBLIM1, SUPT16H, COX6A1, NBPF1, ARL6IP4, ACP7, ALX4, FGF21, CIAO2A, PDSS2, KIF4B, FRG2C, DYNLT5, RAB11A, NUDT6, SRR, TMEM175, EIF4E3, TMEM220, WASHC4, PLCB1, USP49, VPS4A,
TRAV40, ZRSR2, LYRM4, PGLYRP3, SLC6A13, LCORL, SSC4D, TMEM72, GRAMD2B, CLDND2, KXD1, ADCYAP1R1, HAPSTR1, SYS1-DBNDD2, ARPC4-TTLL3, ATL3, GARIN2, FOXD3, DRAP1, BCAS4, C1QTNF3, PHOX2B, PRM3, IGKV1OR2-108, SPMIP1,
PBXIP1, SPMIP9, KRTAP4-1, WDFY3, FSTL3, IGHG3, NEUROG2, ATP6V1C2, HIBADH, STARD8, SLC25A28, E2F5, CD36, DNPEP, KIF14, CAPRIN2, RNF2, SEC16A, GAPT, OLIG3, MARCKS, CDH17, RAB17, NDUFS6, OSGEP,
YPEL3, MS4A8, F8, TMEM87A, RAD9B, PCCB, RNF24, CD63, TRAJ17, VPS13D, RNF40, ZNF830, LDHD, HSD3B7, POTEF, CFAP100, FAM237A, NOMO1, KRT79, TRIM13, TACC3, MTFMT, IFI27L1, LPCAT2, UBXN4,
FOXS1, PSMG4, RXFP1, MNMIP1, PIGS, OTX1, NCAPH, DHODH, COX8C, TBC1D12, DSC2, PERM1, NALCN, CDX4, LILRB3, PIGK, TMEM160, DIPK1B, PLD6, SMG7, CBLIF, WDR97, ARHGAP27, ERP44, SAMD9,
MYO9B, GRM6, ZNF684, CPLANE2, POLR3F, EEFSEC, HCAR1, PAWR, CYP2U1, MATN3, EIF2B5, SHH, ASIC3, PDZD11, MLXIPL, LYG2, SAFB2, EVI2A, CZIB, TMED9, MAP3K8, PPP1R9A, SERTAD1, DNAJC8, SEC14L4,
SOX9, KRTAP10-5, CPD, SKA3, CCR8, BCL9, LNX1, IFRD1, MOAP1, IGLC3, LCLAT1, PSMC3, BEX2, ACP5, ARL11, MED13, CFLAR, WARS1, SEC11C, TMX4, DPAGT1, TULP1, CD99L2, ROBO4, MTERF4,
TOMM7, RRP12, POLG, KCNB2, CEBPA, BTNL3, SNTA1, PARS2, GIGYF1, DEFB1, TMEM273, TIPE3, ITPRIP, NUTM1, OR52E5, FABP1, GPBP1, STRIP2, SLC9A8, GPRC5A, ICAM2, SLC39A6, GRPR, COQ3, HSPE1-MOB4,
RFX8, FOXN1, MARS2, NIM1K, CCDC54, ZNF511, NOL4L, RNF26, ZNF117, IGLC7, DNAH12, ANKRD31, DCAF15, SAAL1, ZNF552, FPGS, TEKT5, IGHV3-20, CROCC, ARIH1, ELMOD2, ZNF445, CLIC6, COIL, LRP6,
MST1R, ADAMTSL2, MT-ATP6, TEX54, ZDHHC18, ASPM, DISP2, HFE, UNC5CL, ZNF3, CISD1, ZNF662, OR5T3, ASCL5, NDUFB2, SYN3, ATP6V0B, ZNF71, CTF1, WDR83, DNAI3, CD48, RSAD2, FLI1, HIVEP2,
GUK1, KRT80, CASTOR3P, BICC1, CPA3, SLC25A53, SCN9A, TGFB1I1, HLA-DQA2, GNAI3, NUTF2, TAF2, PEX6, TC2N, CEBPE, MAP7D2, TEX101, GLB1L, PLEKHG6, NFS1, GAGE13, GUCY1A1, SLC26A5, NECTIN1, OTOP1,
ATP1A3, ZNF416, ZNF37A, LAMA3, DUSP22, DPY30, GRK6, SMR3A, NUDT2, CHRND, LMF2, PAK1, PNKD, METTL26, ELF3, EMP1, TTC7A, SLC25A45, TXNRD1, TREX2, TERF1, TMEM14A, PURG, THAP12, CEBPD,
ATXN7L1, MTRES1, ATF2, HELZ, FYN, ZCCHC8, EEF1D, CADM4, CGB7, PKIG, FAM43A, PSMD3, TRAJ23, ANKRD37, SPACA9, PNLIPRP2, GOLGA8M, TRMT10B, TMEM170A, OR9G1, VPS4B, OLFML2B, RBM19, FBXO31, RNF25,
FXYD4, PHC2, MRPS22, DLST, NPL, SMIM36, LAPTM4B, ACRBP, RMDN2, STX17, TRAJ53, CHMP4B, ATP6V0A4, KAT2B, CFAP410, MED20, KCTD3, NEURL1B, XG, AP5M1, SAMD12, LHFPL2, KLF12, RAB1B, SHARPIN,
PRRC2A, VIRMA, SEMG1, GOLGA6A, GGA1, VWC2, ALYREF, PLPP2, KRT73, ST7, GRXCR2, EHBP1L1, HACD2, ZNF623, RSPH10B2, CPN2, SCAF1, PILRA, LYN, SMPDL3B, ITGA8, EIF1AX, POFUT1, CD40LG, TRAPPC6A,
PCDHA4, KRTAP4-9, STMP1, OR4X2, KPLCE, POP5, NDUFB4, SYT12, SHANK2, CTSG, SPMAP2, SLC34A3, IMPDH1, CILK1, BBX, VN1R1, FHAD1, SLX9, IGLV3-12, ELF1, PINLYP, TMEM80, CCPG1, OSBPL9, C12orf56,
RFTN1, NR6A1, RFNG, COMMD4, MYL12A, SRSF3, SYPL1, CCNYL1, FOXD2, RGS14, UBASH3A, EXOC8, ZP3, WDR31, KRTAP4-6, INHBA, PTMA, PDK4, ALDH3B2, IFITM2, THBS1, CCDC144A, ORC6, SEMA6A, HVCN1,
SLC25A35, ECHDC3, RNF216, MKKS, VEGFA, IFT122, TBX21, ITLN2, CCNL1, WDR86, LATS1, GATA2, MYO5C, SYSRN, DNAI2, NICN1, BLTP3A, TRAPPC3, RALGAPB, UFSP2, RHBDL3, MAFA, LTB, HSPB1, NUDT4B,
HM13, IFT140, PDCL, PEX2, PLAU, RC3H2, URM1, ANKRD36, ZNF808, RPL39L, OSBPL6, CADM3, MED7, IL26, TMEM184B, SKIC8, PSME4, SLC25A16, FOXN4, SPAG7, TRAJ42, NSMCE1, HNRNPA1, GPR108, LRRN3,
USP36, PLXNA4, REG1A, RAVER2, WNK2, RBM15B, RERGL, TRIM38, MTRR, TAF1B, IL15RA, AARD, DSPP, ACTN2, BCL2L10, BMP2, GSTP1, SACK1H, LRRC3C, SP5, DBF4, PHLDB2, ASIC2, ZNF516, ILDR1,
LRRN2, LPAR1, ANKZF1, S100Z, SEMA4C, ZC3H10, UBE2E1, DRC11, PLCL1, TRBV4-1, PSME3IP1, GPT2, SH3TC1, CACNA2D3, DAZL, ZBTB35, CARS1, USP44, CEP63, MBOAT7, CSNK1D, BRIP1, RAB9A, FKRP, ITCH,
COX18, ZNF695, C14orf39, SEPTIN11, FKBP10, PCBP3, NEURL1, GTF2A2, NLGN4X, STARD13, TEKTIP1, EPN2, SHMT2, THEMIS2, CNST, GP1BB, SPMIP10, RAB13, PADI6, WNT6, SETD1B, LGR6, TRIM3, IGHV3-64, ATP2B2,
GOLGA1, GRSF1, ACAT2, CAMSAP2, SMOC1, LPCAT1, GFOD1, RBFA, PSMD12, EPOR, HDAC6, KCNA10, C1QL3, KCNT2, SELENOI, BTF3L4, B3GNT8, SACK1A, FBXL22, SPATC1, ZNF737, FZD7, CALR3, ANKRD65, PTCH2,
ASB12, C8orf34, NQO2, TBC1D2B, FIBIN, HNRNPC, PRKD2, LAMA5, SESN1, CRYAB, CCDC81, CSF1, USP37, ZBTB5, TRIM41, DNAI1, TMEM9, B4GAT1, FCRLA, FGF17, FGR, ARMC7, OR52K1, CACNA1D, IDH1,
KISS1, CPT1B, GALNT14, MOG, LINGO4, CABP7, PLPPR4, AIFM1, ATP9A, TMEM52, YWHAQ, KRTAP5-10, MED21, PPFIBP2, ATP13A1, SOX11, UBE3C, TRAM1, GRB7, CTXND2, DEPDC1B, DCAF8L1, SHOX2, SPPL2A, XRN1,
HACE1, TNFSF15, PTPRR, MTFR1, IGKJ4, PCDHB4, CEMP1, RAB11FIP3, CNTNAP1, NYAP2, PDIA6, TFAP4, CYP17A1, SPAG1, RBMS2, ARHGAP19, RHOC, DCTN4, MC1R, PLXNC1, WNK1, UNC93A, OLFML3, STRAP, ALKAL2,
PMM1, MAN1A2, GSS, DUSP15, MTF1, EXOSC8, WNT9B, FEM1B, CRH, MED23, AMIGO3, IGHG4, ABCC10, VCAN, IDE, ZNF782, CCDC57, MAEA, PFKFB4, UTP14C, WNT10A, SLITRK4, SPANXN1, B9D1, NLGN4Y,
EXOC7, OR5V1, TMEM147, MAS1, TBC1D22A, ZNF598, KLHDC7B, C19orf33, SLC38A4, DLG3, FNIP2, SEPTIN1, ZNF329, ACSM2A, COG5, LRP3, RHBDD2, SULT1E1, PRKAB2, ZSWIM4, UBAP1, CFAP206, DZIP1, SLC71A2, ZNF335,
TMEM91, REEP3, TFG, MTARC2, TSEN15, KCNS3, BNIPL, TRBJ1-2, POLR1B, WBP4, ZFYVE9, MRPS14, CHST14, FIBP, SMG5, RPP40, GOLGA8Q, MAB21L3, TRBV6-7, CALN1, GNG2, DDX42, ITGA2B, SMCO1, KANSL3,
R3HCC1L, ERLEC1, SLAMF6, ANKRD10, ZNF607, MRPL47, PRICKLE3, PPP1R3F, SMPDL3A, FCHSD2, PHLPP2, HEYL, TAS2R20, ST3GAL4, NTMT2, KRTAP26-1, ZBTB11, DPYS, MIER1, PARP12, ARMC3, ZNF354A, PCSK1, MFSD2A, ALDH5A1,
HPX, PRR15, SMIM10L2A, SLC25A36, CALHM6, DBX2, CYP11B1, POLR1E, PNMA3, LRIF1, SRSF9, SURF4, ADIG, HHEX, LCNL1, EIF4A3, CCN5, NIPSNAP3B, RASSF2, TRIM46, DNAJC5, TRABD2B, MPI, DACH1, FBRSL1,
IKZF3, IGHV1-3, PGBD4, FEM1A, RBSN, KIAA1549L, CRABP1, ALG2, LSM5, PYROXD1, POU4F1, POLR2A, NUP107, TUBB4A, OR52H1, TLN2, CACTIN, OR6C4, TRIR, TEX261, DENND10, FAM171A1, GLIPR1, CYP2B6, PNMT,
H1-1, FIGN, P2RY12, CLCN1, TLX1, MAPK8IP2, SCO2, MED4, ZC3H11A, C9orf153, ZNF138, ZNF7, UGT3A1, PGAM4, MGAT2, RASL11A, ABCE1, SMIM23, HARS2, SMOX, CYB561A3, GALM, DDAH2, CFAP58, ANKRD34A,
FIGNL1, GFRA1, TECTB, NKIRAS2, ALOX12, S100A7, LGALS16, RPL23A, KLF2, HDC, TCEA2, TRIM68, YBX1, KANK1, E2F8, PROCR, SNRPD2, ABCG2, GK, CARTPT, ADCK1, GOLGA7, IGHV3-53, CDCP1, DPYSL3,
AOC1, TRAJ5, SMIM12, GPATCH4, CCDC8, TRUB1, GLRX, DNAAF3, C14orf93, PCDHGA10, PPP1R16A, PSMB11, PRR3, GOLGA8B, MTCL1, TUBG1, SFPQ, TRHDE, SPHKAP, RCL1, CCZ1, FABP4, PKD2L2, PDE4D, MAPK14,
WNT2B, PIEZO2, LDLRAD4, FBP2, CEMIP2, APOBEC3D, ME1, CLDN18, BTN3A1, PATJ, CDYL2, ZER1, POLR1D, IBA57, FOXD4, LRP5L, DGKD, ISCA2, CACNB4, GREM1, RAVER1, PARL, KIAA0753, ASB16, MPC1,
CDCA7L, PCDHGA12, KLRF2, PGPEP1, DDX6, INSL5, PTPRN, CYP1B1, EPHA8, F2R, LRRC61, COMMD5, PLXND1, SIL1, YME1L1, NCKAP1L, PPDPFL, CTNNA3, CCDC196, KHDRBS1, SNCB, ANXA13, OSBP, PCDH12, PRKX,
KRTAP15-1, SMAD6, TSPAN8, PRR29, SLC25A1, EIF3L, VPS16, FXYD5, KIF13B, OSBPL5, AP3B1, MAP4K4, CLUH, CALM1, CERKL, NDUFB1, PLCD1, DNAH1, PSMD8, IGHV3-11, LILRA1, RIOK2, TNK1, MYMX, RELT,
PDE10A, TDG, SSH3, NFYA, RAB35, ZSWIM3, IGLV4-3, LIN28A, FTSJ1, CAT, HYPK, CD82, OR14I1, JRKL, MAN1C1, ING5, PTK2B, AADACL2, SEC23IP, AGO2, TRAV18, HPCAL4, ANKRD54, FAM124A, SPTY2D1,
C1QTNF1, RPRD1B, GLYATL1, MTMR8, ANKMY2, PHGDH, CBFA2T2, TRAV39, AGPAT1, C1orf52, BHMT2, KLHL2, H2BC11, DYNC1LI2, CYSRT1, AKAP17A, POF1B, LMLN, SYNM, SPON1, ECE2, SPART, ZNF587, GRAMD2A, PPM1E,
WWP2, TXN, GPR135, C5orf58, SYTL4, VEGFB, TRAJ6, DOCK3, HES3, CTCF, NOD1, ABCC5, RPS6KA5, GSPT1, C4orf46, CUBN, LRRC72, MGAM, TM4SF5, GPA33, METTL16, AMER1, IL17A, IL2, ZNF721,
SMIM43, NUBP2, NOX4, RLF, BHLHA9, PHF12, LIPM, KIF5A, LYPLA1, ATF7IP2, PTGIS, ZFPM1, LUZP6, TBCCD1, HIPK2, TRIM59, LAMP3, TRGV5, FAAP24, BCL11A, TMEM44, F2, PHF6, CADPS, HMBOX1,
HPGD, MCMDC2, HIGD2B, CDH5, TEX264, VPS54, DDX21, AVIL, TAF3, KLHL20, TRIM67, MORF4L1, FAM185A, HYOU1, H3-3A, ZC3H12C, MROH5, FAM47A, SOD1, ENTPD7, MDP1, DHDDS, TRAV1-1, MS4A2, EHF,
PHTF1, CCDC187, MAGIX, CD5L, LGALS9B, KCNA2, CREB3L3, IL12A, DEPP1, GLRB, UBA3, ZNF613, WDR5B, SPIN2A, USH1G, FKSG63, ADAMTS14, DEPDC1, POLR1C, LRRC8C, USP43, IER5L, ADAMTS20, CLIC2, FLJ20019,
FN3KRP, THG1L, LY6G5B, KCNS2, SGPP1, KCNK13, MYO1B, ADAD2, ACTR1B, GLG1, XIRP2, IFIT1, NALF1, MINDY4B, AZU1, PPP1R15A, DUSP5, ITGAD, LSM2, NASP, ZCCHC14, IQGAP2, CYC1, ZNF316, TOR1B,
PDZRN3, IGLV3-9, RNF112, TRAV3, B3GALT2, FAIM, ISY1, DVL1, RFC5, MTRNR2L13, PLS1, APOA5, DOCK8-AS1, MYOZ3, MUC7, C6orf52, PSMG3, ORC2, PKD2, COMMD7, SYT15, SP6, MATN2, EXOC3L4, BLZF1,
PRDX3, ATP2C1, METTL8, ZNF670-ZNF695, RBMXL3, TMEM213, SERINC4, CX3CR1, RBFOX1, SIGLEC11, VAV2, GLP1R, DNAL1, FNBP4, PDHX, EAPP, RAB5C, LY6H, ZMAT5, NCK2, IQCK, TBC1D1, EIF1AY, CDAN1, ZRANB1,
ZSCAN20, CENPQ, NR1H4, INSL4, PIGH, PENK, KRT33A, RAPSN, SEZ6L, NOPCHAP1, LMAN1L, APP, RWDD2B, OR2AT4, PCDHB7, ROM1, HYCC1, MAMLD1, NEUROD2, AP5S1, DUSP28, ATP2C2, DNM2, NLRP6, GMPS,
NPY1R, METTL21A, RRAGD, OR1D2, ZNF331, FGD6, ZNF625-ZNF20, PPP1R21, RHOQ, CPLX1, DDX27, TCOF1, RAD52, HLA-DPB1, SERINC2, NPRL3, PLXDC1, TMEM102, SALL3, BCAM, EYA4, ST6GALNAC5, RAPGEF1, UBE4B, SLC50A1,
FBXO47, KIR2DL3, PIK3R6, PDE8B, AFG2B, RNF144A, COA5, CCDC74A, NUDT14, AMMECR1L, SEC61G, OR7A5, PPP2CA, RIN3, CREM, WASF1, AMZ2, TRPC4, HTR1B, PUDP, INO80C, SYCP2, LRP1, C22orf42, MEGF6,
IFT25, MRPL51, SPINK9, GIMAP5, CWC15, FITM1, EMC2, AIP, UNC5D, SRRD, KCNV1, CLEC4C, DCP1A, MFNG, LONP2, HOXA13, POSTN, CSPG4, MLANA, CCDC110, ZG16, BRME1, FEZ1, CDCA8, UGT2A3,
PWWP3B, KLRC4, SPINT3, PPP3R2, GRIA2, DDX51, CCDC186, ZBTB14, KIF13A, TMEM106A, STEAP1B, PIGT, SFR1, ZNF789, XPNPEP3, PRKAR2B, CNR1, MIER2, EML6, WDFY4, COX5B, THOC6, NDUFS2, COX6B2, SHPRH,
FANCB, RNF151, BUD23, ACTR10, KCNJ12, FMNL1, CCDC42, LDLRAP1, PIH1D2, WNT3A, ADRA2B, CLGN, FNDC8, DMRTB1, DST, ABCF3, CHST12, SEC63, SDHAF2, DSC3, ECE1, ZNF576, MIEF1, HCCS, PTPRCAP,
SETD1A, GFER, ZNF586, NTF3, IGKJ3, CACFD1, RYR3, MCCD1, RPUSD3, WEE2, MT-CYB, BCL2, CYP24A1, AVP, TIAM2, IGSF5, ZAR1, LY6G6E, DENND5B, RCAN1, PCDHB11, RPL22, PRAM1, NIPAL4, KCNJ13,
GPHA2, ATF6B, TRBV5-5, NAGLU, KLRC2, ACTN3, CDK20, PAX7, CPT1A, LAMC3, CASP7, DNAAF4, PTPRJ, GABARAP, PSG7, ART1, DIP2C-AS1, OSTF1, GMEB2, LRRFIP2, ZCCHC13, VIT, SRRM5, BMP6, DAAM1,
CDK17, GDI1, CFAP92, ARID5B, LTA, HIKESHI, CDC50A, MN1, RAB24, ARHGEF3, WDR73, NHLH2, CACNG3, FAM131C, SRP72, MDK, AP1G2, WFDC3, TPRKB, PELI1, ARHGAP28, ZNF860, NDUFS5, FRY, IL1R1,
FRMD7, TRIM45, PLA2G3, MUC1, FGFR4, TSKS, RD3, LRFN3, CD163, AGTPBP1, GPANK1, OR9A4, KCNA6, CLEC10A, MROH2A, NAP1L3, FAM184B, NUCB2, SLC22A1, SCN3A, FNDC9, NLRP11, SEC14L1, SLC22A6, QPRT,
MAP3K7, CABLES2, MGAT1, LY6G5C, SIRT5, CHST2, DPH1, LRRN4, GRAMD1B, MRPL20, DENND2C, AGO3, SPATA31J1, STK24, TM9SF2, SOX14, CHEK2, GTF2IRD2, TMEM179, SYNDIG1L, PTGER2, MPV17, CLEC1B, JAKMIP2, MRPL58,
RPP25L, MYO1C, TEKT2, TNFAIP2, RAG1, TMEM131, PF4, SOCS2, ERCC6L, RET, TNS3, CEP76, ADGRG5, E2F4, LOC100505841, CLDN12, CFAP47, VMA21, TMEM182, SLC22A12, NELFB, SLC13A4, AOPEP, INSRR, PPTC7,
CENPS-CORT, DEFB124, IFNLR1, MMP11, RBM12, FHIP2B, TTC24, GPR162, CA14, GP9, CCDC86, GRAP2, REEP4, ARHGEF40, SDCCAG8, KTI12, NWD2, CNNM4, VTCN1, SAMD15, MIB1, FAM3A, BBC3, PTPRA, TMED2,
SLC9B2, TRAPPC2L, NCOR2, PRPF6, CHST3, MEGF9, GFPT1, CBL, PRDM11, CLU, FOXRED1, TRAJ24, TUT7, BRD7, MTF2, LRRC20, IL23R, NETO1, SELENOO, ZFR, EBI3, PGRMC2, MBNL2, VGLL3, INTS7,
RTN4, ADCY2, FAM177A1, ARL4A, HOOK2, MCTP2, ARV1, ZNF326, H4C7, MTMR12, FAM170A, SLC61A1, PGM5, ARHGAP31, ITFG1, SELENOM, FOXI1, MARCOL, PDLIM7, WDR48, DIP2C, PPP1R10, CCR6, S100A11, SHROOM4,
OST4, EBLN1, GABRB2, FYB2, MPO, UNC119B, YRDC, SV2A, AHSG, LIMD1, TBC1D23, RAB3C, MAP2K6, LUZP1, DUSP1, ADORA3, CIB1, GLYATL2, HMGN3, SMIM22, L3MBTL1, FGF19, NFE2L3, GLS2, CDKL2,
KRTAP12-4, RASL10A, GRIP2, ATP6V1G2-DDX39B, MRPL52, FCGR3A, TEX36, GIMD1, SMARCAL1, JHY, SRC, TRGJP2, CLPS, HEPACAM, CFAP184, HOXD9, TRMT10C, MRPL40, SSRP1, RBAK, CUX1, RO60, IVL, NDUFC1, ABLIM1,
NTPCR, HS3ST3A1, DDX53, GAB4, SLC25A39, CTSL, KNOP1, CCDC78, LUM, ST8SIA6, RAX2, ORMDL1, SLC38A12, PITRM1, EXOSC6, TIMM13, ATXN1L, OSR2, RASSF10, ABCD4, CYBC1, TMEM200C, PNOC, HNRNPL, LAMTOR4,
SHBG, BMP8B, HERC3, BRICD5, FEZF2, LCN6, EGLN1, EFCAB11, SFTA2, FAM50B, RAB11FIP1, SMIM11, PLCD3, KIDINS220, NECAP2, FPR2, SLC35G1, PRELP, SMIM2, DDX41, MAP3K14, C1orf159, TMEM186, PSMD4, RPS21,
ZNF212, ATXN7L2, GRIK3, STAG3, HK1, INO80E, SFRP1, ZNF81, POLE3, SLC67A1-AS, PRRT2, AMDHD1, KDM5A, PLA2G4D, PVR, UPP1, EXTL2, IGSF3, FAM133A, CATSPERE, UNC13C, DNMT3B, ABHD17C, AWAT2, SGK1,
ENTREP1, TCN2, FAM186B, LOC114841037, RPAIN, CRCT1, USP12, KIF4A, NRG3, DCBLD2, RNF180, LUC7L3, FOXL1, TDH, INSIG2, ATF4, FGFBP1, DEDD, EMG1, SLC35E2A, KLHL17, LARP4, C19orf81, NIPSNAP3A, RUBCN,
STPG4, ARHGAP21, NUP98, C5orf47, CCL22, SLC30A6, NBPF11, STAT4, PAFAH1B1, ZSCAN2, GPR17, PIWIL4, NDST1, NDE1, SP100, PDZD4, NTS, CBARP, CACNA1S, SERPINE1, FKBP4, PSMA1, ZNF581, SART3, PCDHGA11,
HHIP, PCLAF, NEB, MCRS1, RSPH4A, MS4A4E, MEGF10, OR2F2, OR3A1, IGHJ6, COTL1, ALDH1B1, SCN11A, ABHD6, MPPED2, VTA1, ZNF266, ZDHHC20, SOAT2, EDEM1, CRIPT, PKNOX1, VTI1B, SLC35A2, ILF2,
CAP2, CCDC122, RPS7, POM121L12, TEPSIN, PRSS45P, EFHB, EGLN3, VPS52, OXLD1, RHOT1, SULF2, HAMP, CDIP1, STX19, EXOSC2, TTR, WTAP, PGM1, PRMT2, ITPR3, NUSAP1, YJEFN3, CHD8, SRSF6,
IGKC, PTPRB, CTTNBP2NL, STK35, CDH6, WDR5, EIF2B1, PLA2G6, TINAG, PRDM13, ALDH9A1, TNFSF13B, UBE2O, CNGA4, MESP2, SELENOT, ELF2, TBX19, PRAMEF18, STXBP6, ANXA2, PTPRH, C22orf23, RPL24, DNTTIP2,
TMEM177, CSNK1G2, LRRC23, MARF1, AGO4, NUDT22, CNOT4, MTCL2, GSDMB, CACNA1B, ABCF1, SEPHS2, SCNN1D, HSPB3, RALGDS, SH2D5, TFAP2D, KRTAP4-16, STYXL1, ARMC2, MAP3K12, POLRMT, MAMDC2, ELF4, MORN5,
ARHGAP20, CLTRN, VPS35, TREH, NCMAP, CIDEC, C2CD2L, HEATR5B, BCL9L, TMEM108, UNC13A, ZBTB7B, NOCT, EXD3, LY75, TMEM144, HPS4, TMEM205, FLT3LG, TNFAIP8, PGM2L1, TRAV23DV6, EPB42, SMIM18, GPR176,
SPINK2, CLTC, CFAP263, CPEB2, CYP2C19, TUBG2, ETV3L, ARL14, MNX1, P2RX5, SECISBP2, RNF213, PRKCD, ALG10, TIMCC, OR52N2, CDRT15L2, SLC6A8, MAD2L2, LARGE2, HIGD1A, MSC, CEP83, TMT1A, IGHV3-30,
SEMA7A, ZFYVE1, ANK1, APOH, MDM4, TUSC1, MYBL2, NOS2, MRM3, FAM219B, C21orf58, SPAG16, ENPP3, OXGR1, MECOM, TLL2, NBPF15, TOPBP1, XPO4, TRPM8, UNC5B, HNRNPH3, GPSM1, TSLIG3B, TLR6,
SLC35A5, ST6GALNAC2, SBNO1, SHC2, TLR1, TMEM86A, IL10RA, DIS3L, UBE3A, EGF, TMEM203, C12orf76, INAFM2, ARL5A, RASL11B, HIBCH, TMEM229B, ZMYND19, TERT, SPRING, KRT36, LDHC, INTS15, FKBP8, NSMAF,
AHNAK2, UQCRQ, CC2D2B, TRIM6-TRIM34, PKP1, MEDAG, DDR1, MPC1L, ASF1A, SYP, KRT40, ACTN1, WDR88, CHCHD1, CBLN1, HACL2, SPRR2D, TAF7L, MAGEB3, ZNF337, VPREB1, TG, TMEM14B, CPVL, ARHGAP33,
MOGAT2, PRIMA1, DPYSL2, MFN1, SULT4A1, TASL, SLC14A2, ATAT1, RAB6A, DOCK11, PRDM8, MBD5, SLC35B4, IRS4, LRRC26, GYPB, CLMB, MUC17, C1GALT1C1L, ZCCHC12, ALAS2, SEPTIN2, UBTF, PJVK, ZNF660,
ACTR2, ACSM2B, ADAM30, LRTM2, FAM168A, ANKDD1B, DALRD3, TTC23, CREBL2, IFNA1, ITGB1, MAP9, CACNA1I, GPR19, XPC, KLHDC10, ACOT11, CDC20B, ZBTB48, AXL, HMOX2, NCBP2L, LAMTOR1, CPB1, RBM43,
FGF2, TMPRSS11D, SLAMF7, TCTN3, MTMR6, ADNP, RPLP2, STX1B, TNFSF12, PDS5B, TRAV21, ANKRD52, LRFN4, SLC2A5, FANCI, PGAP1, CPNE1, CCNI, CCDC178, C3orf36, NDRG1, CLDN11, VSIR, ZFTRAF1, APOL4,
CDKL4, CDC45, STIM1, SULT1C4, CLEC1A, SIDT2, STX4, MTTP, IL20RB, STRN4, ORAI2, FMR1, GPHRB, SACM1L, OSBPL3, GPR139, RSPH9, MAP3K15, DDX11, TEX46, RPL23, RPSA, GARRE1, BAIAP2, TMTC3,
ID1, CCDC17, KRT6C, C1orf87, TMEM100, DENND1B, NEK6, CBX1, MOCS2, PNO1, TGM3, IMPACT, CCL15-CCL14, EXOSC7, DDOST, GPR37L1, ZNF573, SELPLG, ACD, GKN1, WDR89, PRB4, SERPINB7, ZNF157, SYNGR4,
FSIP1, SNX21, ARMC5, ATP6AP1L, ELOVL7, ALKBH7, MGARP, SLCO1C1, TEX19, PM20D1, AIRE, ZNF668, ARAF, SC5D, TMEM238L, TTLL2, LINC02961, UGT2B4, LRRC4, FAM240B, WDR74, GPR146, ZNF835, RNF123, MANSC1,
MAML2, AHCYL2, PLEC, TUBB1, CREB3, ZNF624, SUGP2, PDK2, KRTAP5-1, NGB, GPR39, METTL25B, SLC1A5, KCND1, MED11, CIB2, TFF3, DNASE1, TIGD6, KRTAP7-1, FTSJ3, HLA-DRB1, CYP2E1, RETN, DPY19L4,
KMT2B, EIF3H, GTF2H2C, EEF1AKMT3, PNPLA3, ITM2C, CS, LTBP3, BCAR1, HOMER3, EPHX3, IFI16, LIME1, SLC36A3, OR13G1, BSPRY, CA3, ANGPT2, IL1RAP, FEV, MCOLN1, MORF4L2, SERAC1, TIGAR, ARL14EP,
NIBAN2, GFAP, PTCD3, ZNF680, FASTK, PEG10, DMXL1, ITGAL, CRNKL1, EPB41L5, OLFM2, MLH1, TMTC1, CHCHD7, FGFBP3, IMPG1, ADCY4, TUBA4B, ANKRD33, CMTM2, NRIP2, DRG1, SPACA3, MAN2B1, DDIT4L,
DOK1, EEF1AKMT1, LGALS8, CARHSP1, GAS2, UFC1, ID2, OVOL3, ZNF182, EGFLAM, KIF12, C10orf62, C22orf15, NT5DC1, ISLR2, ARFGEF3, SELENOH, KPTN, NDUFAB1, C22orf31, CYP3A7, RSU1, GPHN, GTF3C3, MGAM2,
LRRC74B, ZNF511-PRAP1, CCDC90B, NQO1, THNSL1, SLC19A3, DHH, PAG1, PDZD9, B3GNT6, LGI1, ITPR2, SNAP91, CREB3L2, WFDC6, APOLD1, RETREG1, CCDC74B, ANKRD46, ADORA2A, ZNF20, POP1, PCDHA8, STOML1, TUBB,
B4GALT7, UQCRFS1, SFRP2, ZNF239, BIVM-ERCC5, C19orf73, ACTL9, HSH2D, GPR150, CCL28, NAPB, FAM209B, ST6GALNAC4, MYOZ1, IST1, BMP5, RNF19A, HSF4, RPS19, SPEG, CD79A, ZKSCAN2, NPY2R, CBX6, TRAJ11,
NFIA, BUB1B, DLGAP4, RBCK1, HIF1A, TAS2R1, CYRIB, DCAF12, BSX, UPF3B, DKK1, INTS5, PAIP1, IRS2, ATXN7L3B, PRAMEF4, WASHC5, HSPA2, PGLYRP4, SPMAP2L, COL6A5, SDR39U1, SLC13A5, CD70, GCH1,
PRCC, ARMC12, SRFBP1, HPCA, ZKSCAN7, HSPD1, KASH5, YPEL2, TRGV2, SFXN4, TVP23A, HBA1, SLC8A1, TRBJ2-1, NFATC1, CAPNS1, SAP30BP, METTL17, FGF5, OTULIN, DACT1, LRFN1, MUC4, BICDL2, TLE1,
CD300LF, NT5DC4, PCBP1, AMACR, CATSPERB, SMAD3, ZNF787, SMAP1, WDR17, MYL12B, OOSP1, HMHB1, OR9A2, ABTB3, TRAJ16, PPM1J, UQCR10, EEF1AKMT4, VSTM2B, WNT16, RASA4B, OTP, MAN2A1, RUSC1, NAGA,
ASB1, ERP27, SNX19, RASSF7, MMP27, BBS10, NAA25, LRRTM2, TRAPPC2B, CTNNAL1, PRPH, NKX1-2, RNFT1, AGRP, S100A6, ELAC2, TGIF2-RAB5IF, MRTFB, ZNF697, IGLC2, FEM1C, TRIP6, NCOA3, PLEKHB1, PIK3IP1,
PHAX, IFT70B, MAN1A1, OPLAH, NFKBIZ, DDX50, SRBD1, GABRB1, BRAP, UST, NOXA1, HNMT, NR2C2AP, LRRC36, TDRD15, IGHA2, FAM120AOS, GJD4, CUL4B, RPP14, COX7C, ZNF320, SERF2, TNP2, NKAPD1,
SLC5A3, BEND6, TMIGD3, KREMEN2, PARVB, ERCC1, TMUB2, LAMB2, BICRA, AMBRA1, KDM4B, LSMEM1, ZC3H4, REPS1, ALOX15, NUP188, CALHM4, CCL26, CCDC163, ZRANB3, GPRC5D, DNAJA3, TEX11, MLPH, PPIP5K2,
C1QTNF4, SNURF, ELMOD3, LRRC63, RPS3A, L3MBTL2, PLOD3, FUCA1, OR10G9, COL20A1, UBA6, RAB11B, RFC3, FAABTP, TOR4A, HROB, LAMB1, ZNF626, ZNF528, BAZ1B, LYZL6, DLX3, CES4A, CAPN6, CTSV,
FKSG54, B3GALT4, AGXT, EMC9, NIPBL, TRBJ2-5, TRAJ20, RAMAC, DPEP1, SSBP2, SNAPC4, LGR5, LRP11, NRN1L, ZP1, SEPSECS, C11orf16, GPR82, CYP7B1, PPP2R3A, ZNF169, LINC02914, CA5A, PPM1G, FAM117A,
RTEL1-TNFRSF6B, IRAK2, OR10AG1, E2F7, P4HA1, DOCK6, ZFAND3, FAS, FHIP2A, H2AX, GABBR2, ANKRA2, CHTOP, MOB1B, NPM1, VDAC1, KANSL2, PKP3, ALPK1, CTIF, FREY1, H2AC12, KRT37, VWA2, ABCA5,
POLA1, GPAT4, MAP6, SMIM15, TRIM35, SMYD4, GTF2F1, ESYT3, PTPRD, ENTPD1, FLVCR1, WDR1, MT-CO3, H2BC21, ATP11C, CAMK2N2, EFR3B, HELB, FOXN2, MEF2A, THAP4, PTPN23, TIPE1, SDR9C7, ZNF512B,
TPTE, RP1L1, POLR2M, RIMS2, YIPF3, KIF27, EBF3, TCERG1L, NEMF, GNA11, SEBOX, ULK3, ZNF577, PIGQ, ANKRD45, MAP1LC3B, C1QTNF12, SPX, GNG3, UBE3B, SRRM2, MIIP, ATXN1, TOM1L2, SNX33,
NOL6, OR10V1, TBCA, FZD9, STEAP3, PTPN12, CHM, OAZ2, ALPL, PCDHGB7, TNFAIP6, RTKN2, PRDM16, NMD3, TRIM15, SLC12A3, BZW1, MMP25, SAXO2, IGHV3-48, PSMB4, GGA2, ZNF862, CCDC140, DLX2
